negative regulation of NK T cell activation (GO:0051134)
Homo sapiens, miEAA, GO Annotations indirect mature

microRNAs (2):
hsa-miR-128-3p, hsa-miR-148b-3p
